Organism: Mus musculus
Source: MSigDB 2026.2.Mm, GO biological process

Members (53):
Abcc8, Adcyap1, Arrb2, Ascl2, Atxn1, Cdkn2b, Cers2, Creb1, Cysltr1, Cysltr2, Dicer1, E2f1, Egfr, Etv5, Fas, Fgf9, Flt1, Gfap, Hes1, Idh2, Ifng, Igf1, Il1b, Il6, Lta,
Lyn, Mfn2, Mtor, Myb, Myc, Negr1, Notch1, Nrg1, Ntm, Opcml, Plag1, Pmp22, Ppp1cc, Prkch, Prkci, Ptk2, Ptn, Rnf10, Runx2, Ski, Slc7a5, Sox10, Sox11, Tert, Tnf,
Tspo, Ufl1, Vim

Gene list: GOBP_REGULATION_OF_GLIAL_CELL_PROLIFERATION
regulation of glial cell proliferation
Exact source: GO:0060251
